Organism: Mus musculus
Source: miEAA, miRTarBase mature

microRNAs (9):
mmu-miR-1195, mmu-miR-3089-5p, mmu-miR-363-5p, mmu-miR-5135, mmu-miR-1199-5p, mmu-miR-139-5p, mmu-miR-665-3p, mmu-miR-3082-5p, mmu-miR-876-5p

microRNA set: Hnrnpab
